Adenosine triphosphate
Homo sapiens, DSigDB

Evidence: ChEMBL activity

Targets (3):
- ABL1 (ABL proto-oncogene 1, non-receptor tyrosine kinase)
- HSPA1A; HSPA1B: IC50 3370.0 nM
- HSPA8 (heat shock protein family A (Hsp70) member 8): IC50 17300.0 nM
